PD231509
Homo sapiens, Probes & Drugs

Targets (4):
- IMPA1 (inositol monophosphatase 1): biochemical pActivity 8.25
- SMN1 (survival of motor neuron 1, telomeric): biochemical pActivity 4.75
- MAPT (microtubule associated protein tau): biochemical pActivity 4.62
- TP53 (tumor protein p53): biochemical pActivity 5.2
